Gene set: divalent metal ion transport (GO:0070838)
Species: Saccharomyces cerevisiae
Database: YeastEnrichr library GO Biological Process 2018
Set type: genes annotated to a Gene Ontology biological process

Genes (23):
MFM1, MSC2, ALR2, MID1, PCA1, YKE4, MNR2, FET4, SMF1, PMR1, ALR1, COT1, MRS2, CCC1, VCX1, CCH1, ZRG17, MME1, ZRT3, BPT1, PMC1, ECM7, RIM2
